Congenital Hyperinsulinism
Rattus norvegicus, Rat Genome Database disease ontology annotations

A familial, nontransient HYPOGLYCEMIA with defects in negative feedback of GLUCOSE-regulated INSULIN release. Clinical phenotypes include HYPOGLYCEMIA; HYPERINSULINEMIA; SEIZURES; COMA; and often large BIRTH WEIGHT. Several sub-types exist with the most common, type 1, associated with mutations on an ATP-BINDING CASSETTE TRANSPORTERS (subfamily C, member 8).

Identifier: DOID:9006828
Synonyms: Familial Hyperinsulinism; familial hyperinsulinisms; Neonatal Hyperinsulinism
Parent terms: is a hyperinsulinemic hypoglycemia; is a hyperinsulinism; is a Infant, Newborn, Diseases
Evidence codes: ISO sequence orthology

Genes annotated directly (8):
- Tbc1d4 (TBC1 domain family, member 4): ISO PMID:19470471
- Hadh (hydroxyacyl-CoA dehydrogenase): ISO PMID:14693719
- Kcnt2 (potassium sodium-activated channel subfamily T member 2): ISO from ClinVar PMID:25741868
- Glud1 (glutamate dehydrogenase 1): ISO PMID:9571255
- Gck (glucokinase): ISO from CTD PMID:15277402; ISO from ClinVar PMID:19053014
- Abcc8 (ATP binding cassette subfamily C member 8): ISO from CTD PMID:10334322; ISO from ClinVar PMID:14692646; ISO PMID:16429405; 7 more
- Kcnj11 (potassium inwardly-rectifying channel, subfamily J, member 11): ISO from ClinVar PMID:10559219; ISO from CTD PMID:15579781; ISO PMID:17316607; 4 more
- Hnf4a (hepatocyte nuclear factor 4, alpha): ISO from ClinVar PMID:10051618; ISO PMID:20164212
